negative regulation of hormone secretion
Mus musculus, Gene Ontology annotations

Any process that stops, prevents, or reduces the frequency, rate or extent of the regulated release of a hormone from a cell.

Identifier: GO:0046888
Synonyms: down regulation of hormone secretion; down-regulation of hormone secretion; downregulation of hormone secretion
Parent terms: is a negative regulation of cell communication; is a negative regulation of signaling; is a regulation of hormone secretion; is a negative regulation of secretion by cell
Regulates: negatively regulates hormone secretion
Child terms with annotated genes: negative regulation of gonadotropin secretion (10); negative regulation of adiponectin secretion (4); negative regulation of peptide hormone secretion (76); negative regulation of steroid hormone secretion (6); negative regulation of testosterone secretion (1)
Aspect: biological process
Evidence codes: IDA direct assay; IEA electronic annotation; IMP mutant phenotype; ISO sequence orthology; ISS sequence or structural similarity

Genes annotated directly (10):
- Ucn (urocortin): involved in, ISO; IEA
- Gnai1 (G protein subunit alpha i1): involved in, IEA; ISO
- Fgf23 (fibroblast growth factor 23): involved in, ISS; ISO
- Il11 (interleukin 11): acts upstream of or within, ISO
- Il6 (interleukin 6): acts upstream of or within, IDA PMID:7867561
- Lif (leukemia inhibitory factor): acts upstream of or within, ISO
- Ptpn11 (protein tyrosine phosphatase, non-receptor type 11): acts upstream of or within, IMP PMID:15520383
- Adora1 (adenosine A1 receptor): involved in, ISO; IEA
- Osm (oncostatin M): acts upstream of or within, ISO
- Edn1 (endothelin 1): involved in, ISO; IEA

Genes annotated directly: involved in, ISO (6):
- Adipoq (adiponectin, C1Q and collagen domain containing)
- Gnaq (guanine nucleotide binding protein, alpha q polypeptide)
- Edn3 (endothelin 3)
- Nmb (neuromedin B)
- Npy1r (neuropeptide Y receptor Y1)
- Edn2 (endothelin 2)

Further genes annotated to more specific terms (92):
- Abcc8 (ATP-binding cassette, sub-family C member 8)
- Acvr1c (activin A receptor, type IC)
- Adra2a (adrenergic receptor, alpha 2a)
- Anxa5 (annexin A5)
- Cartpt (CART prepropeptide)
- Ccn3 (cellular communication network factor 3)
- Chga (chromogranin A)
- Crh (corticotropin releasing hormone)
- Crhbp (corticotropin releasing hormone binding protein)
- Crhr2 (corticotropin releasing hormone receptor 2)
- Cry1 (cryptochrome circadian regulator 1)
- Cry2 (cryptochrome circadian regulator 2)
- Drd2 (dopamine receptor D2)
- Eny2 (ENY2 transcription and export complex 2 subunit)
- Epha5 (Eph receptor A5)
- Fam3d (FAM3 metabolism regulating signaling molecule D)
- Ffar4 (free fatty acid receptor 4)
- Fkbp1b (FK506 binding protein 1b)
- Foxo1 (forkhead box O1)
- Ghrl (ghrelin)
- Ghsr (growth hormone secretagogue receptor)
- Gja1 (gap junction protein, alpha 1)
- Gnao1 (guanine nucleotide binding protein, alpha O)
- Gnaz (guanine nucleotide binding protein, alpha z subunit)
- Hadh (hydroxyacyl-Coenzyme A dehydrogenase)
- Hdac1 (histone deacetylase 1)
- Hmgcr (3-hydroxy-3-methylglutaryl-Coenzyme A reductase)
- Igfbp3 (insulin-like growth factor binding protein 3)
- Il1b (interleukin 1 beta)
- Inha (inhibin alpha)
- Inhbb (inhibin beta-B)
- Irs1 (insulin receptor substrate 1)
- Jagn1 (jagunal vesicle mediated transporter 1)
- Kalrn (kalirin, RhoGEF kinase)
- Kcnb1 (potassium voltage gated channel, Shab-related subfamily, member 1)
- Kcnj11 (potassium inwardly rectifying channel, subfamily J, member 11)
- Kcnj6 (potassium inwardly-rectifying channel, subfamily J, member 6)
- Kcnk9 (potassium channel, subfamily K, member 9)
- Kcnq1 (potassium voltage-gated channel, subfamily Q, member 1)
- Klf7 (Kruppel-like transcription factor 7 (ubiquitous))
- Lep (leptin)
- Madd (MAP-kinase activating death domain)
- Map4k4 (mitogen-activated protein kinase kinase kinase kinase 4)
- Midn (midnolin)
- Mtnr1a (melatonin receptor 1A)
- Mtnr1b (melatonin receptor 1B)
- Mup1 (major urinary protein 1)
- Mup11 (major urinary protein 11)
- Mup2 (major urinary protein 2)
- Mup3 (major urinary protein 3)
- Mup4 (major urinary protein 4)
- Mup5 (major urinary protein 5)
- Ndufaf2 (NADH:ubiquinone oxidoreductase complex assembly factor 2)
- Nmu (neuromedin U)
- Nmur1 (neuromedin U receptor 1)
- Nos1 (nitric oxide synthase 1, neuronal)
- Npff (neuropeptide FF-amide peptide precursor)
- Npvf (neuropeptide VF precursor)
- Nrg1 (neuregulin 1)
- Nucb2 (nucleobindin 2)
- Oprk1 (opioid receptor, kappa 1)
- Oprm1 (opioid receptor, mu 1)
- Pde1c (phosphodiesterase 1C)
- Pde3b (phosphodiesterase 3B, cGMP-inhibited)
- Pde4c (phosphodiesterase 4C, cAMP specific)
- Pde8b (phosphodiesterase 8B)
- Pfkl (phosphofructokinase, liver, B-type)
- Pim3 (Pim3, proto-oncogene, serine/threonine kinase)
- Pparg (peroxisome proliferator activated receptor gamma)
- Ppp3ca (protein phosphatase 3, catalytic subunit, alpha isoform)
- Prkn (parkin RBR E3 ubiquitin protein ligase)
- Psmd9 (proteasome (prosome, macropain) 26S subunit, non-ATPase, 9)
- Ptger3 (prostaglandin E receptor 3 (subtype EP3))
- Ptpmt1 (protein tyrosine phosphatase, mitochondrial 1)
- Rab11fip1 (RAB11 family interacting protein 1 (class I))
- Rab11fip3 (RAB11 family interacting protein 3 (class II))
- Rab11fip5 (RAB11 family interacting protein 5 (class I))
- Rest (RE1-silencing transcription factor)
- Rptor (regulatory associated protein of MTOR, complex 1)
- Sirt1 (sirtuin 1)
- Sirt4 (sirtuin 4)
- Srebf1 (sterol regulatory element binding transcription factor 1)
- Srrm3 (serine/arginine repetitive matrix 3)
- Stxbp5l (syntaxin binding protein 5-like)
- Sytl4 (synaptotagmin-like 4)
- Tacr2 (tachykinin receptor 2)
- Tbc1d1 (TBC1 domain family, member 1)
- Tspo (translocator protein)
- Ucn2 (urocortin 2)
- Ucp2 (uncoupling protein 2 (mitochondrial, proton carrier))
- Uts2 (urotensin 2)
- Vsnl1 (visinin-like 1)
